Progranulin (PGRN)
Therapeutic Target Database, clinical trial target

Gene: GRN
Synonyms: Proepithelin; PGRN; PEPI; PCDGF; PC cell-derived growth factor; Granulin precursor; Glycoprotein of 88 Kda; Glycoprotein 88; GP88; Epithelin precursor; Acrogranin
Function: Secreted proteins that act as key regulator of lysosomal function and as a growth factor involved in inflammation, wound healing and cell proliferation. Functions as regulator of proteins trafficking to lysosome and activity of lysosomal enzymes. Facilitates also the acidification of lysosomes, causing degradation of mature CTSD by CTSB. In addition, functions as wound-related growth factor that acts directly on dermal fibroblasts and endothelial cells to promote division, migration and the formation of capillary-like tubule structure (By similarity). Also promotes epithelial cell proliferation by blocking TNF-mediated neutrophil activation preventing release of oxidants and proteases. Moreover, modulates inflammation in neuron by preserving neuron survival, axonal outgrowth and neuronal integrity.

Drugs by highest clinical status
Phase 1/2: DNL593; PR-006; PBFT02
